TMEM60 (Homo sapiens): relations recorded in curated interaction databases

TMEM60 interacts with AMIGO1 (IntAct/BioGRID) [PMID 32296183]; ANKS6 (IntAct/BioGRID) [PMID 32296183]; APOL2 (IntAct/BioGRID) [PMID 32296183]; AQP2 (IntAct/BioGRID) [PMID 32296183]; AQP6 (IntAct/BioGRID) [PMID 32296183]; ASGR2 (IntAct/BioGRID) [PMID 32296183]; BEST2 (IntAct/BioGRID) [PMID 32296183]; BIK (IntAct/BioGRID) [PMID 32296183]; BSND (IntAct/BioGRID) [PMID 32296183]; CD300A (IntAct/BioGRID) [PMID 32296183]; CD53 (IntAct/BioGRID) [PMID 32296183]; CD74 (IntAct/BioGRID) [PMID 32296183]; CLDN7 (IntAct/BioGRID) [PMID 32296183]; CNR2 (IntAct/BioGRID) [PMID 32296183]; CPLX4 (IntAct/BioGRID) [PMID 32296183]; CYB5R3 (IntAct/BioGRID) [PMID 32296183]; EBP (IntAct/BioGRID) [PMID 32296183]; EDA (IntAct/BioGRID) [PMID 32296183]; ERGIC3 (IntAct/BioGRID) [PMID 32296183]; ERVFRD-1 (IntAct) [PMID 32296183]; EVI2B (IntAct/BioGRID) [PMID 32296183]; FAM209A (IntAct/BioGRID) [PMID 32296183]; FFAR2 (IntAct/BioGRID) [PMID 32296183]; FNDC9 (IntAct/BioGRID) [PMID 32296183]; GJA8 (IntAct/BioGRID) [PMID 32296183].
TMEM60 interacts with GJB5 (IntAct/BioGRID) [PMID 32296183]; GJB6 (IntAct/BioGRID) [PMID 32296183]; GORAB (IntAct/BioGRID) [PMID 32296183]; GPR152 (IntAct/BioGRID) [PMID 32296183]; GPR42 (IntAct/BioGRID) [PMID 32296183]; GPR61 (IntAct) [PMID 32296183]; GPX8 (IntAct/BioGRID) [PMID 32296183]; HERPUD2 (IntAct/BioGRID) [PMID 32296183]; HIBADH (IntAct/BioGRID) [PMID 32296183]; HSD17B11 (IntAct) [PMID 32296183]; HSD17B13 (IntAct/BioGRID) [PMID 32296183]; IFNGR2 (IntAct/BioGRID) [PMID 32296183]; IL10RA (IntAct) [PMID 32296183]; IL7R (IntAct) [PMID 32296183]; KCNK5 (IntAct/BioGRID) [PMID 32296183]; KIAA2013 (IntAct/BioGRID) [PMID 32296183]; LEPROTL1 (IntAct) [PMID 32296183]; LEUTX (IntAct/BioGRID) [PMID 32296183]; LHFPL5 (IntAct/BioGRID) [PMID 32296183]; LMNA (BioGRID) [PMID 24623722]; LRRC3B (IntAct/BioGRID) [PMID 32296183]; LRRC59 (IntAct/BioGRID) [PMID 32296183]; MFF (IntAct/BioGRID) [PMID 32296183]; MGST3 (IntAct/BioGRID) [PMID 32296183]; MMD (IntAct/BioGRID) [PMID 32296183].
TMEM60 interacts with MMGT1 (IntAct/BioGRID) [PMID 32296183]; PAGE1 (IntAct/BioGRID) [PMID 32296183]; PGRMC2 (IntAct/BioGRID) [PMID 32296183]; PI16 (IntAct/BioGRID) [PMID 32296183]; REEP2 (IntAct/BioGRID) [PMID 32296183]; REEP4 (IntAct/BioGRID) [PMID 32296183]; RETREG3 (IntAct/BioGRID) [PMID 32296183]; RHCG (IntAct/BioGRID) [PMID 32296183]; RNASEK (IntAct/BioGRID) [PMID 32296183]; SAR1A (IntAct) [PMID 32296183]; SCN3B (IntAct/BioGRID) [PMID 32296183]; SLC10A1 (IntAct/BioGRID) [PMID 32296183]; SLC10A6 (IntAct/BioGRID) [PMID 32296183]; SLC13A4 (IntAct/BioGRID) [PMID 32296183]; SLC16A2 (BioGRID) [PMID 32296183]; SLC18A1 (IntAct/BioGRID) [PMID 32296183]; SLC23A2 (BioGRID) [PMID 32296183]; SLC30A2 (IntAct/BioGRID) [PMID 32296183]; SLC30A4 (IntAct/BioGRID) [PMID 32296183]; SLC35E3 (IntAct/BioGRID) [PMID 32296183]; SLC38A1 (IntAct/BioGRID) [PMID 32296183]; SLC39A1 (IntAct) [PMID 32296183]; SLC39A2 (IntAct/BioGRID) [PMID 32296183]; SLC4A1 (IntAct/BioGRID) [PMID 32296183]; SLC6A15 (IntAct) [PMID 32296183].
TMEM60 interacts with SLC7A8 (IntAct/BioGRID) [PMID 32296183]; SPAG4 (IntAct/BioGRID) [PMID 32296183]; SPNS3 (IntAct/BioGRID) [PMID 32296183]; SSMEM1 (IntAct/BioGRID) [PMID 32296183]; STOM (IntAct/BioGRID) [PMID 32296183]; STX1A (IntAct/BioGRID) [PMID 32296183]; SYT1 (IntAct/BioGRID) [PMID 32296183]; THAP4 (IntAct/BioGRID) [PMID 32296183]; TLCD4 (IntAct/BioGRID) [PMID 32296183]; TMCO5A (IntAct/BioGRID) [PMID 32296183]; TMED9 (IntAct/BioGRID) [PMID 32296183]; TMEM139 (IntAct/BioGRID) [PMID 32296183]; TMEM14B (IntAct/BioGRID) [PMID 32296183]; TMEM203 (IntAct/BioGRID) [PMID 32296183]; TMEM237 (IntAct/BioGRID) [PMID 32296183]; TMEM45B (IntAct/BioGRID) [PMID 32296183]; TMEM52B (IntAct/BioGRID) [PMID 32296183]; TMEM86B (IntAct/BioGRID) [PMID 32296183]; TMEM9 (IntAct/BioGRID) [PMID 32296183]; TMPPE (IntAct/BioGRID) [PMID 32296183]; TMPRSS2 (IntAct/BioGRID) [PMID 32296183]; TTYH1 (IntAct/BioGRID) [PMID 32296183]; VMA21 (IntAct/BioGRID) [PMID 32296183].